# GW581744X

Organism: Homo sapiens
Source: DSigDB
Evidence: kinase inhibitor profiling, GSK panel

Targets (1):
- MAPK14 (mitogen-activated protein kinase 14): 13.62% of control activity at 1uM
